Disease: Methylmalonic aciduria
Species: Homo sapiens
Database: DisGeNET, curated associations
UMLS: C1855119
Class: Disease or Syndrome

Associated genes (11):
- MMUT (methylmalonyl-CoA mutase): score 0.70; CTD, GENOMICS_ENGLAND; 2 papers
- MMACHC (metabolism of cobalamin associated C): score 0.44; GENOMICS_ENGLAND; 1 papers
- ACSF3 (acyl-CoA synthetase family member 3): score 0.40; CTD; 1 papers
- CRABP2 (cellular retinoic acid binding protein 2): score 0.30; CTD; 1 papers
- GPD2 (glycerol-3-phosphate dehydrogenase 2): score 0.30; CTD; 1 papers
- SEPTIN2 (septin 2): score 0.30; CTD; 1 papers
- SOD2 (superoxide dismutase 2): score 0.30; CTD; 1 papers
- SUCLG2 (succinate-CoA ligase GDP-forming subunit beta): score 0.30; CTD; 1 papers
- CYCS (cytochrome c, somatic): score 0.30; CTD; 1 papers
- SEPTIN11 (septin 11): score 0.30; CTD; 1 papers
- CAVIN1 (caveolae associated protein 1): score 0.30; CTD; 1 papers
